Relations of Homo sapiens OR4D5 in curated interaction databases, through Pathway Commons

OR4D5 interacts with OTUD4 (BioGRID) [PMID 31138677].